Organism: Homo sapiens
Source: Rat Genome Database disease ontology annotations
Evidence codes: IAGP association of genotype and phenotype; IEP expression pattern; ISO sequence orthology; ISS sequence or structural similarity

Genes annotated directly (11):
- ABCB4 (ATP binding cassette subfamily B member 4): ISS from MouseDO
- CFTR (CF transmembrane conductance regulator): susceptibility, IAGP PMID:12783301
- DNASE1 (deoxyribonuclease 1): IEP PMID:28263100
- GNRHR (gonadotropin releasing hormone receptor): IEP PMID:28502477
- HLA-DQB1 (major histocompatibility complex, class II, DQ beta 1): disease progression, IAGP PMID:30487703
- KRT18 (keratin 18): severity, IEP PMID:26195313
- MIR155 (microRNA 155): IEP PMID:30653586
- MIR200B (microRNA 200b): IEP PMID:28634212 | treatment, ISO PMID:28634212
- TNF (tumor necrosis factor): IEP PMID:9047083
- VDR (vitamin D receptor): IEP PMID:28146070
- VEGFA (vascular endothelial growth factor A): IEP PMID:26615570

Disease: primary sclerosing cholangitis
A sclerosing cholangitis characterized by fibroobliterative inflammation of the biliary tract, leading to cirrhosis and portal hypertension.
Identifier: DOID:0060643
Synonyms: primary sclerosing cholangitides; PSC
Parent terms: is a sclerosing cholangitis
